Organism: Mus musculus
Source: CellMarker 2.0
Tissue: Ovary
Condition: normal

Marker genes (8):
- Sycp3 (synaptonemal complex protein 3): experiment (PMID 34715637)
- Ddx4 (DEAD box helicase 4): reported as Mvh; experiment (PMID 34715637)
- Zp3 (zona pellucida glycoprotein 3): experiment (PMID 34715637)
- Sycp1 (synaptonemal complex protein 1): experiment (PMID 34715637)
- Zp1 (zona pellucida glycoprotein 1): experiment (PMID 34715637)
- Zp2 (zona pellucida glycoprotein 2): experiment (PMID 34715637)
- Figla (folliculogenesis specific basic helix-loop-helix): experiment (PMID 34715637)
- Sycp2 (synaptonemal complex protein 2): experiment (PMID 34715637)

Cell type: Meiotic cell, Ovary
Papers: Generation of offspring-producing 3D ovarian organoids derived from female germline stem cells and their application in toxicological detection. Biomaterials 2021 (PMID 34715637)
